Organism: Mus musculus
Source: Alliance of Genome Resources curated wild-type expression
Aspect: anatomical structure

Genes expressed here (2):
- Gdf5 (growth differentiation factor 5): (TS22, RNA in situ) PMID:9012517
- Sox9 (SRY (sex determining region Y)-box 9): (TS22, immunohistochemistry) PMID:35557949; (TS21, immunohistochemistry) PMID:35557949

Structure: T3 rib cartilage condensation
Identifier: EMAPA:19412
Parent terms: part of rib cartilage condensation
